IgE-mediated food allergy
Homo sapiens, DisGeNET, all sources

UMLS: C4554344
Class: Disease or Syndrome

Score 0.1 to 0.3 (3):
FLG, IL4, IL10

Score below 0.1, mostly text-mined (123):
- FOXP3 (forkhead box P3)
- IL13 (interleukin 13)
- STAT6 (signal transducer and activator of transcription 6)
- LOC102723971 (lipocalin 1-like)
- IL9 (interleukin 9)
- TSLP (thymic stromal lymphopoietin)
- CD14 (CD14 molecule)
- TGFB1 (transforming growth factor beta 1)
- TPT1 (tumor protein, translationally-controlled 1)
- IL33 (interleukin 33)
- FCER2 (Fc epsilon receptor II)
- FCGR2B (Fc gamma receptor IIb)
- IFNG (interferon gamma)
- IL2 (interleukin 2)
- IL5 (interleukin 5)
- IL17A (interleukin 17A)
- PFAS (phosphoribosylformylglycinamidine synthase)
- RAG2 (recombination activating 2)
- TLR3 (toll like receptor 3)
- TLR4 (toll like receptor 4)
- TNF (tumor necrosis factor)
- SPINK5 (serine peptidase inhibitor Kazal type 5)
- EHF (ETS homologous factor)
- TLR9 (toll like receptor 9)
- MYDGF (myeloid derived growth factor)
- EMSY (EMSY transcriptional repressor, BRCA2 interacting)
- IL25 (interleukin 25)
- DOCK8 (dedicator of cytokinesis 8)
- BCL2L12 (BCL2 like 12)
- NAT2 (N-acetyltransferase 2)
- AOC1 (amine oxidase copper containing 1)
- AHR (aryl hydrocarbon receptor)
- ALCAM (activated leukocyte cell adhesion molecule)
- ALDH1A1 (aldehyde dehydrogenase 1 family member A1)
- BCR (BCR activator of RhoGEF and GTPase)
- TSPO (translocator protein)
- C5 (complement C5)
- C5AR1 (complement C5a receptor 1)
- CHRM3 (cholinergic receptor muscarinic 3)
- CMA1 (chymase 1)
- CMM (cutaneous malignant melanoma/dysplastic nevus)
- CNGB1 (cyclic nucleotide gated channel subunit beta 1)
- CRK (CRK proto-oncogene, adaptor protein)
- MAPK14 (mitogen-activated protein kinase 14)
- CUX1 (cut like homeobox 1)
- F2RL1 (F2R like trypsin receptor 1)
- MS4A2 (membrane spanning 4-domains A2)
- FLII (FLII actin remodeling protein)
- MTOR (mechanistic target of rapamycin kinase)
- LRRC32 (leucine rich repeat containing 32)
- GC (GC vitamin D binding protein)
- GLA (galactosidase alpha)
- GSTM1 (glutathione S-transferase mu 1)
- GSTT1 (glutathione S-transferase theta 1)
- HCLS1 (hematopoietic cell-specific Lyn substrate 1)
- IFNA1 (interferon alpha 1)
- IFNA13 (interferon alpha 13)
- IGF2 (insulin like growth factor 2)
- IL2RA (interleukin 2 receptor subunit alpha)
- IL2RB (interleukin 2 receptor subunit beta)
- IL3 (interleukin 3)
- IL6 (interleukin 6)
- IL12RB2 (interleukin 12 receptor subunit beta 2)
- IL18 (interleukin 18)
- ISG20 (interferon stimulated exonuclease gene 20)
- LEP (leptin)
- LGALS1 (galectin 1)
- MOS (MOS proto-oncogene, serine/threonine kinase)
- MPL (MPL proto-oncogene, thrombopoietin receptor)
- MAPK1 (mitogen-activated protein kinase 1)
- SCP2 (sterol carrier protein 2)
- CCL7 (C-C motif chemokine ligand 7)
- TCF3 (transcription factor 3)
- TGFB2 (transforming growth factor beta 2)
- THBS1 (thrombospondin 1)
- TLR2 (toll like receptor 2)
- TNFRSF1B (TNF receptor superfamily member 1B)
- CRISP2 (cysteine rich secretory protein 2)
- TRL-TAG1-1 (tRNA-Leu (anticodon TAG) 1-1)
- TWIST1 (twist family bHLH transcription factor 1)
- VEGFA (vascular endothelial growth factor A)
- VIP (vasoactive intestinal peptide)
- AIMP2 (aminoacyl tRNA synthetase complex interacting multifunctional protein 2)
- KHSRP (KH-type splicing regulatory protein)
- NR1I2 (nuclear receptor subfamily 1 group I member 2)
- SPHK1 (sphingosine kinase 1)
- ADIPOQ (adiponectin, C1Q and collagen domain containing)
- GRAP2 (GRB2 related adaptor protein 2)
- AHSA1 (activator of HSP90 ATPase activity 1)
- CCR9 (C-C motif chemokine receptor 9)
- PSIP1 (PC4 and SRSF1 interacting protein 1)
- ZNF652 (zinc finger protein 652)
- IQCE (IQ motif containing E)
- TPSD1 (tryptase delta 1)
- RNF19A (ring finger protein 19A, RBR E3 ubiquitin protein ligase)
- POLDIP2 (DNA polymerase delta interacting protein 2)
- SIGLEC7 (sialic acid binding Ig like lectin 7)
- DLL1 (delta like canonical Notch ligand 1)
- CTNNA3 (catenin alpha 3)
- IL19 (interleukin 19)
- IL22 (interleukin 22)
- TLR7 (toll like receptor 7)
- RBFOX1 (RNA binding fox-1 homolog 1)
- SLC52A1 (solute carrier family 52 member 1)
- SPHK2 (sphingosine kinase 2)
- AICDA (activation induced cytidine deaminase)
- IL21 (interleukin 21)
- EXOC4 (exocyst complex component 4)
- GOLPH3 (golgi phosphoprotein 3)
- ADGB (androglobin)
- HDAC11 (histone deacetylase 11)
- SPZ1 (spermatogenic leucine zipper 1)
- HAVCR2 (hepatitis A virus cellular receptor 2)
- TIMD4 (T cell immunoglobulin and mucin domain containing 4)
- NLRP3 (NLR family pyrin domain containing 3)
- SLCO6A1 (solute carrier organic anion transporter family member 6A1)
- PRSS55 (serine protease 55)
- MILR1 (mast cell immunoglobulin like receptor 1)
- CPP (ceruloplasmin pseudogene)
- GSTK1 (glutathione S-transferase kappa 1)
- MIR155 (microRNA 155)
- LINC-ROR (long independently transcribed non-coding RNA, regulator of reprogramming)
- LOC101927947
